GO term: regulation of prostaglandin catabolic process
Species: Bos taurus
Database: Gene Ontology annotations
Description: Any process that modulates the frequency, rate or extent of prostaglandin catabolic process.
Identifier: GO:1905828
Synonyms: regulation of prostaglandin breakdown; regulation of prostaglandin catabolism; regulation of prostaglandin degradation
Parent terms: is a regulation of lipid catabolic process
Regulates: regulates prostaglandin catabolic process
Aspect: biological process
Evidence codes: ISS sequence or structural similarity

Genes annotated directly (1):
- HPGD (15-hydroxyprostaglandin dehydrogenase): involved in, ISS
